Organism: Homo sapiens
Source: Human Protein Atlas

Genes (9):
- ARHGEF4 (Rho guanine nucleotide exchange factor 4): (potential, p 1.43e-4)
- GSTA4 (glutathione S-transferase alpha 4): (potential, p 7.49e-4)
- HMG20B (high mobility group 20B): (potential, p 8.26e-4)
- IQCC (IQ motif containing C): (potential, p 4.08e-4)
- LAS1L (LAS1 like ribosome biogenesis factor): (potential, p 7.60e-4)
- NDUFA11 (NADH:ubiquinone oxidoreductase subunit A11): (potential, p 6.92e-4)
- NDUFV3 (NADH:ubiquinone oxidoreductase subunit V3): (potential, p 6.73e-4)
- PEX14 (peroxisomal biogenesis factor 14): (potential, p 4.11e-4)
- REEP2 (receptor accessory protein 2): (potential, p 4.78e-4)

Gene class: Favorable prognostic genes in Testicular Germ Cell Tumor (TCGA)
